perineuronal net
Danio rerio, Gene Ontology annotations

A dense extracellular matrix (ECM) that forms around many neuronal cell bodies and dendrites late in development and is responsible for synaptic stabilization in the adult brain.

Identifier: GO:0072534
Synonyms: PNN
Parent terms: is a perisynaptic extracellular matrix
Aspect: cellular component
Evidence codes: IBA biological aspect of ancestor

Genes annotated directly: is active in, IBA (5):
- acana (aggrecan a)
- hapln1a (hyaluronan and proteoglycan link protein 1a)
- hapln1b (hyaluronan and proteoglycan link protein 1b)
- hapln4 (hyaluronan and proteoglycan link protein 4)
- ncanb (neurocan b)
